Disease: FATTY LIVER DISEASE, NONALCOHOLIC, SUSCEPTIBILITY TO, 1
Species: Homo sapiens
Database: DisGeNET, all sources
UMLS: C2750440
Class: Finding

Score 0.3 or more (1):
- PNPLA3 (patatin like domain 3, 1-acylglycerol-3-phosphate O-acyltransferase)

Score 0.1 to 0.3 (62):
ACADM, ACADVL, ACO1, ACTB, APOE, ATP5F1A, COL1A1, CYP2E1, CYP8B1, NQO1, EZH2, FOXO1, G6PD, GSR, HADHA, HMGCR, HP, IDE, IGF1, IGF1R, IL18, INSR, IRS1, JAK2, LEP,
LEPR, LPL, NFE2L2, ABCB1, PHYH, PON2, MAPK8, RARRES2, CCL2, CCL5, STAT3, TFRC, TLR4, TNF, UCP2, IRS2, ABCC3, ADIPOQ, MFN2, NR1H4, NR1H3, PGRMC1, PPARGC1A, ADAMTS13, SIRT2,
SIRT4, SIRT3, SIRT1, CIDEB, SIDT2, SIRT6, RETN, HAMP, ABCG5, ABCG8, DGAT2, NLRP3
